Gene set: cyp2b6
Organism: Homo sapiens
Source: Harmonizome dataset GeneRIF Biological Term Annotations
Set type: biological term
Association: gene-biological term associations from literature-supported statements describing functions of genes
Measurement: association by literature curation
cytochrome P450, family 2, subfamily B, polypeptide 6. This gene, CYP2B6, encodes a member of the cytochrome P450 superfamily of enzymes. The cytochrome P450 proteins are monooxygenases which catalyze many reactions involved in drug metabolism and synthesis of cholesterol, steroids and other lipids. This protein localizes to the endoplasmic reticulum and its expression is induced by phenobarbital. The enzyme is known to metabolize some xenobiotics, such as the anti-cancer drugs cyclophosphamide and ifosphamide. Transcript variants for this gene have been described; however, it has not been resolved whether these transcripts are in fact produced by this gene or by a closely related pseudogene, CYP2B7. Both the gene and the pseudogene are located in the middle of a CYP2A pseudogene found in a large cluster of cytochrome P450 genes from the CYP2A, CYP2B and CYP2F subfamilies on chromosome 19q. [provided by RefSeq, Jul 2008] (NCBI Entrez Gene Database, 1555)

Genes (31):
- ABCB1 (ATP binding cassette subfamily B member 1)
- ABCC4 (ATP binding cassette subfamily C member 4 (PEL blood group))
- ATF5 (activating transcription factor 5)
- CDK2 (cyclin dependent kinase 2)
- CEBPA (CCAAT enhancer binding protein alpha)
- CXADR (CXADR cell adhesion molecule)
- CYP1A1 (cytochrome P450 family 1 subfamily A member 1)
- CYP2A13 (cytochrome P450 family 2 subfamily A member 13)
- CYP2A6 (cytochrome P450 family 2 subfamily A member 6)
- CYP2B6 (cytochrome P450 family 2 subfamily B member 6)
- CYP2B7P (cytochrome P450 family 2 subfamily B member 7, pseudogene)
- CYP2C19 (cytochrome P450 family 2 subfamily C member 19)
- CYP2C9 (cytochrome P450 family 2 subfamily C member 9)
- CYP2D6 (cytochrome P450 family 2 subfamily D member 6 (gene/pseudogene))
- CYP2F1 (cytochrome P450 family 2 subfamily F member 1)
- CYP3A4 (cytochrome P450 family 3 subfamily A member 4)
- EGR1 (early growth response 1)
- ESR1 (estrogen receptor 1)
- ESR2 (estrogen receptor 2)
- GSTP1 (glutathione S-transferase pi 1)
- HGF (hepatocyte growth factor)
- HNF4A (hepatocyte nuclear factor 4 alpha)
- NAT2 (N-acetyltransferase 2)
- NR1I2 (nuclear receptor subfamily 1 group I member 2)
- NR1I3 (nuclear receptor subfamily 1 group I member 3)
- SLC22A16 (solute carrier family 22 member 16)
- SMC1A (structural maintenance of chromosomes 1A)
- SOD2 (superoxide dismutase 2)
- UGT1A1 (UDP glucuronosyltransferase family 1 member A1)
- UGT2B7 (UDP glucuronosyltransferase family 2 member B7)
- VDR (vitamin D receptor)
